Mitchell-Riley Syndrome
Homo sapiens, Rat Genome Database disease ontology annotations

Identifier: DOID:9007412
Synonyms: HYPOPLASTIC PANCREAS-INTESTINAL ATRESIA-HYPOPLASTIC GALLBALDER SYNDROME; MTCHRS; neonatal diabetes with pancreatic hypoplasia, intestinal atresia, and gallbladder aplasia or hypoplasia; RFX6-RELATED CONDITION
Parent terms: is a gallbladder disease; is a intestinal atresia; is a syndrome; is a diabetes mellitus
Evidence codes: EXP inferred from experiment; IAGP association of genotype and phenotype

Genes annotated directly (1):
- RFX6 (regulatory factor X6): EXP from CTD; IAGP from ClinVar; IAGP from OMIM; 4 more
